HPO Gene-Disease Associations
Organism: Homo sapiens
Source: Harmonizome
Phenotype-causing gene mutations of human phenotypes from disease knowledgebases

## tapetoretinal degeneration
Genes: ACOX1, CEP290, CLDN19, NPHP1

## abnormal posturing
Involuntary flexion or extension of the arms and legs. (Human Phenotype Ontology, HP_0002533)
Genes: ABCD4, EPG5, TIMM8A, TOR1A

## mesomelic/rhizomelic limb shortening
Genes: ASXL1

## generalized opacification of the cornea
Generalized reduced transparency of the stroma of the cornea. (Human Phenotype Ontology, HP_0011494)
Genes: TGFBI

## granular corneal dystrophy
Genes: TGFBI

## hypopigmented skin patches on arms
Genes: ACP5

## rod monochromacy
A condition where the retina contains no functional cone cells, so that in addition to the absence of color discrimination, vision in lights of normal intensity is difficult. (Human Phenotype Ontology, HP_0011516)
Genes: CNGA3, GNAT2

## nonprogressive restrictive external ophthalmoplegia
Nonprogressive restriction of movement of the external ocular muscles such that the eyes of affected individuals are partially or completely fixed in a strabismic position. Residual eye movements are significantly limited. (Human Phenotype Ontology, HP_0007831)
Genes: TUBB3

## cutaneous leiomyosarcoma
Genes: FH

## abnormal speech discrimination
A type of hearing impairment prominently characterized by a difficulty in understanding speech, rather than an inability to hear speech. Poor speech discrimination is a very common symptom of high frequency hearing loss. (Human Phenotype Ontology, HP_0001963)
Genes: DIAPH3

## gaze-evoked horizontal nystagmus
Horizontal nystagmus made apparent by looking to the right or to the left. (Human Phenotype Ontology, HP_0007979)
Genes: BEAN1, ITPR1, KCND3

## facial telangiectasia in butterfly midface distribution
Telangiectases (small dilated blood vessels) located near the surface of the skin in a butterfly midface distribution. (Human Phenotype Ontology, HP_0005598)
Genes: BLM

## supernumerary vertebral ossification centers
Three ossification sites are present in typical vertebral bodies (C3-L5): a single ossification center in the vertebral body, and one each in the two neural arches. This term applies if there are additional vertebral ossification centers present during the development and maturation of the spine. (Human Phenotype Ontology, HP_0004598)
Genes: LBR, LFNG

## fifth metacarpal with ulnar notch
Presence of an angular or V -shaped indentation on the ulnar side of the fifth metacarpal bone (i.e., on the sides towards the fifth finger). (Human Phenotype Ontology, HP_0005900)
Genes: FBN1

## flared upper limb metaphysis
The presence of a splayed (i.e.,flared) metaphyseal segment of one or more long bones of the arm. (Human Phenotype Ontology, HP_0003849)
Genes: TRPV4

## severe lactic acidosis
A severe form of lactic acidemia. (Human Phenotype Ontology, HP_0004900)
Genes: PDHA1

## brainstem dysplasia
A developmental structural anomaly of the stalk-like part of the brain that comprises the midbrain (aka mesencephalon), the pons (aka pons Varolii), and the medulla oblongata, and connects the cerebral hemispheres with the cervical spinal cord. (Human Phenotype Ontology, HP_0002508)
Genes: INPP5E, TMEM216

## crusting erythematous dermatitis
Genes: PEPD

## eye poking
Repetitive pressing, poking, and/or rubbing in the eyes. (Human Phenotype Ontology, HP_0001483)
Genes: GUCY2D, RPE65

## tongue atrophy
Wasting of the tongue. (Human Phenotype Ontology, HP_0012473)
Genes: NOP56, SH3TC2, SLC52A3

## clusters of axonal regeneration
Groups of small caliber axons in peripheral nerve biospies indicative of axonal regeneration. (Human Phenotype Ontology, HP_0007233)
Genes: NEFL

## adrenocortical hypoplasia
Genes: GK

## ewing's sarcoma
A bone cancer that has_material_basis in neural crest cells derived_from undeveloped, undifferentiated neuroectoderm. (Human Disease Ontology, DOID_3369)
Genes: EWSR1, RB1

## accelerated atherosclerosis
Genes: ABCC6

## atrophy/degeneration affecting the brainstem
Genes: COG5

## low frustration tolerance
Genes: KDM5C, MED12

## prominent nasal tip
Genes: OBSL1, ZEB2

## generalized hyperreflexia
Genes: SLC52A3

## chronic metabolic acidosis
Longstanding metabolic acidosis. (Human Phenotype Ontology, HP_0001996)
Genes: GSS

## abnormal pigmentation of the oral mucosa
An abnormality of the pigmentation of the mucosa of the mouth. (Human Phenotype Ontology, HP_0100669)
Genes: FERMT1, LAMA3, PRKAR1A, STK11

